Organism: Homo sapiens
Source: PanglaoDB

Canonical markers (19):
- CA4 (carbonic anhydrase 4)
- CCK (cholecystokinin)
- GNAT3 (G protein subunit alpha transducin 3)
- GRM4 (glutamate metabotropic receptor 4)
- KCNH2 (potassium voltage-gated channel subfamily H member 2)
- KCNQ1 (potassium voltage-gated channel subfamily Q member 1)
- MCOLN3 (mucolipin TRP cation channel 3)
- NR3C1 (nuclear receptor subfamily 3 group C member 1)
- PKD2L1 (polycystin 2 like 1, transient receptor potential cation channel)
- PROX1 (prospero homeobox 1)
- SV2B (synaptic vesicle glycoprotein 2B)
- SYP (synaptophysin)
- TAS1R1 (taste 1 receptor member 1)
- TAS1R2 (taste 1 receptor member 2)
- TAS1R3 (taste 1 receptor member 3)
- TAS2R20 (taste 2 receptor member 20)
- TAS2R4 (taste 2 receptor member 4)
- TRPM5 (transient receptor potential cation channel subfamily M member 5)
- TRPM8 (transient receptor potential cation channel subfamily M member 8)

Other markers (1):
- P2RX7 (purinergic receptor P2X 7)

Cell type: Taste receptor cells
